Organism: Homo sapiens
Source: Harmonizome dataset GO Biological Process Annotations 2023
Set type: biological process
Association: gene-biological process associations from curated gene annotations
Measurement: association by literature curation

Genes (7):
- ABCG8 (ATP binding cassette subfamily G member 8)
- LPCAT3 (lysophosphatidylcholine acyltransferase 3)
- ABCG5 (ATP binding cassette subfamily G member 5)
- APOA4 (apolipoprotein A4)
- ENPP7 (ectonucleotide pyrophosphatase/phosphodiesterase 7)
- APOA1 (apolipoprotein A1)
- CYP8B1 (cytochrome P450 family 8 subfamily B member 1)

Gene list: regulation of intestinal cholesterol absorption
Any process that modulates the frequency, rate or extent of absorption of cholesterol into the blood, and the exclusion of other sterols from absorption. (Gene Ontology, GO_0030300)
Link: http://amigo.geneontology.org/amigo/term/GO_0030300
